Disease: Joubert syndrome 13
Species: Drosophila melanogaster
Database: Alliance of Genome Resources disease annotations
Description: A Joubert syndrome that has material basis in homozygous or compound heterozygous mutation in the TCTN1 gene on chromosome 12q24.
Identifier: DOID:0110982
Synonyms: JBTS13
Parent terms: is a Joubert syndrome
Evidence codes: IEA electronic annotation

Associated genes (1):
- tctn (tectonic): implicated via orthology, IEA based on TCTN1 (Hsa)
